Organism: Gallus gallus
Source: miEAA, miRBase Seed family mature

microRNAs (1):
- gga-miR-12213-5p

microRNA set: GUGCACC
